DOID:2939
Homo sapiens, DISEASES (Jensen lab), experiments channel; confidence from 1 to 5

Identifier: DOID:2939

Genes annotated directly (5):
- HLA-DQB2 (major histocompatibility complex, class II, DQ beta 2): confidence 1, TIGA
- HLA-DQA1 (major histocompatibility complex, class II, DQ alpha 1): confidence 2, TIGA
- HLA-DRB1 (major histocompatibility complex, class II, DR beta 1): confidence 2, TIGA
- HLA-DQA2 (major histocompatibility complex, class II, DQ alpha 2): confidence 1, TIGA
- HLA-DRB5 (major histocompatibility complex, class II, DR beta 5): confidence 1, TIGA
